presynaptic endosome
Canis lupus familiaris, Gene Ontology annotations

An endosome present in the presynapse that fuses with endocytic vesicles arising in the presynaptic endocytic zone. This organelle is believed to be involved in regeneration of synaptic vesicles.

Identifier: GO:0098830
Parent terms: is a endosome; part of presynapse
Child terms with annotated genes: presynaptic endosome membrane (1)
Aspect: cellular component
Evidence codes: IEA electronic annotation

Genes annotated directly (4):
- AP3D1 (adaptor related protein complex 3 subunit delta 1): located in, IEA
- SNX4 (sorting nexin 4): is active in, IEA
- PIK3C3 (phosphatidylinositol 3-kinase catalytic subunit type 3): is active in, IEA
- VAC14 (VAC14 component of PIKFYVE complex): is active in, IEA

Further genes annotated to more specific terms (1):
- VAMP4 (vesicle associated membrane protein 4)
